Organism: Homo sapiens
Source: ChEA3 tissue library, prostate
Content: genes co-expressed with the factor in samples of this tissue

Co-expressed genes (300):
CTD-2331H12.8, RP11-27I1.4, ST7, CDIPTOSP, LYPD8, CENPBD1P, ABCC6P1, TUBBP5, SNUPN, LHX2, POLDIP2, IFT70A, NCAM2, ALOX15, NBEAP3, MFAP3L, ZDHHC4, GTF2H2C, RAD17, ME1, NETO1, GCSHP5, TRUB1, ZNF232, HSPA14,
FAM216A, KLHL1, RAB3A, PNPO, ADPRHL1, RPL22L1, MRPS27, ASNSP1, SLC30A5, SEPTIN3, FAM86JP, ZNF57, CPSF2, EID1, ANTXRL, RP11-611O2.3, SNAPC5, KCNE2, ALG10, RTN4RL2, RHOXF1P1, POT1, NDUFV2P1, ZBTB45, ZNF32,
PRKACB, STXBP5L, CSAG3, NIPSNAP1, FAM218A, STRBP, MBLAC2, FBXL17, RP5-1028K7.3, GSC, GOLGA2P8, POLR1E, NDUFV2, PDHX, MME, ANKRD18EP, GTF2A1, THNSL1, MRPL46, GPAM, FKBP4, EEF2KMT, TSPAN33, CARNMT1, TLE6,
ST13, SMKR1, MID1IP1, GCSH, MPI, LRFN1, NLN, ZNF420, EIF2S3, CSAG1, CNOT7, RPL7L1, NUDT19, CWC15, RP11-61N20.3, ZNF391, ITFG1, DIS3L, RP11-111F5.5, IFT70B, C11orf71, TMEM97, SMIM45, MKRN3, NARS2,
NCBP2L, GTF2H2, C1QBP, CCT8, YWHAE, MRPL45, ZNF778, FRG1JP, FECH, NEIL2, XPOT, ZNF174, VMA12, SCAMP1, LRRC58, HTR2C, PIGW, RMI1, RP11-262H14.11, PUS3, GHITM, SFXN1, ETFA, FTCDNL1, TDH,
MBLAC1, CFAP97, AK4, PMPCB, SMIM10L1, PTER, SLC27A2, SLC50A1, RGS9BP, ZNF138, CCNG1, ZNF569, ZNF287, TIMM9, FBXO28, MAGEA6, RAD23B, IGHE, ACAT1, LRRC8D, VTA1, GFM2, TNFRSF10D, SVIP, TDP1,
IMP3, MTCH2, ABCC6P2, PNMA6A, ZNF816-ZNF321P, RTN3, FAM187A, DLD, RP11-341B24.3, C9orf43, PEX12, PRPF18, SEPHS1, ZNF770, AK1, FAM27D1, IQCH, DBT, SMIM10L2A, SMIM10L2B, GTF2E1, CDC123, SYCE3, MAGEA2, KDM6A,
GTPBP10, BRMS1L, CSAG2, AIDA, CHRNA5, LIAT1, PPP6C, ENHO, CMBL, AGGF1, CDK8, RNF6, GTF2H2B, ZNF256, SRSF8, PPAT, TUBB8B, NUDT16L2P, FAM86C1P, SLC25A1P5, MAGEA3, SYNJ2BP-COX16, GRSF1, WSB2, RCL1,
NUP88, CUL5, DLAT, SHMT1, HBS1L, ALDH1B1, BRD3OS, AGK, FAM53C, DIRAS1, THUMPD3, TTLL1, ACOT2, GSR, RP11-104G3.2, AC011043.2, AC011841.1, SNAP29, RSPH14, COQ9, VDAC1, TLCD1, CPT2, PCCB, UBE2V2,
FAHD1, MPDU1, TSTD3P, PCYOX1L, PAICS, ZNF607, GRK1, TP53, C15orf61, MRPL40, ZNF658B, RP11-755J8.1, PMS2, REEP3, PUDP, MAGEF1, ULBP1, MRPS31, PPP1R2, USP10, RPL4, HPR, PSMA4, KBTBD7, AKTIP,
RP11-665C16.9, ECHDC3, ARHGEF26, LAP3, MRPS9, NUDT12, DUXAP8, TAFA4, AP1S1, PRDM12, PTCD2, MMP16, MAGEA12, FRAT2, HSPA8P8, KARS1, EAF1, SRP54, CFAP263, RP1-152L7.5, FAM86EP, RHOT1, WNT10B, GTPBP4, RCN2,
ADSL, EARS2, DGAT2, SMARCE1, DHFR, RRN3, PIH1D2, ISL2, RP11-340E6.1, RFK, DIPK1B, CPNE3, PRPS1, LDAH, CLDND2, STEAP1, ARHGAP19, RABL3, ZNF146, MTPN, FANCF, NUS1, CCDC117, OCIAD1, LEO1

Transcription factor: ZNF883 (zinc finger protein 883)
